# vps4a

Organism: Homo sapiens
Source: Harmonizome dataset GeneRIF Biological Term Annotations
Set type: biological term
Association: gene-biological term associations from literature-supported statements describing functions of genes
Measurement: association by literature curation

vacuolar protein sorting 4 homolog A (S. cerevisiae). The protein encoded by this gene is a member of the AAA protein family (ATPases associated with diverse cellular activities), and is the homolog of the yeast Vps4 protein. In humans, two paralogs of the yeast protein have been identified. The former share a high degree of aa sequence similarity with each other, and also with yeast Vps4 and mouse Skd1 proteins. The mouse Skd1 (suppressor of K+ transport defect 1) has been shown to be really an yeast Vps4 ortholog. Functional studies indicate that both human paralogs associate with the endosomal compartments, and are involved in intracellular protein trafficking, similar to Vps4 protein in yeast. The gene encoding this paralog has been mapped to chromosome 16; the gene for the other resides on chromosome 18. [provided by RefSeq, Jul 2008] (NCBI Entrez Gene Database, 27183)

Genes (7):
- EGFR (epidermal growth factor receptor)
- PDCD6IP (programmed cell death 6 interacting protein)
- VPS4A (vacuolar protein sorting 4 homolog A)
- VPS4B (vacuolar protein sorting 4 homolog B)
- CHMP6 (charged multivesicular body protein 6)
- CHMP1A (charged multivesicular body protein 1A)
- CHMP1B (charged multivesicular body protein 1B)
